GCN2-mediated signaling
Dictyostelium discoideum, Gene Ontology annotations

A series of reactions in which a signal is passed on to downstream proteins within the cell via GCN2 (also known as EIF2AK4), an intracellular protein kinase that is activated by stress signals, such as amino acid starvation.

Identifier: GO:0140469
Synonyms: EIF2AK4-mediated signaling
Parent terms: is a integrated stress response signaling
Aspect: biological process
Evidence codes: IBA biological aspect of ancestor

Genes annotated directly (1):
- DDB_G0287757 (hypothetical protein): involved in, IBA
